Thrombomodulin-related bleeding disorder ORPHA:436169
Homo sapiens, Enrichr library Orphanet Augmented 2021

Set type: genes associated with a disease
Resource: http://www.orphadata.org/

Genes (101):
PTGS1, CSF1R, S100A9, SIRPB2, RNF144B, BST1, TGFBR2, NUMB, AQP9, SCARF1, FCGR1A, CD14, DAB2, IL13RA1, CLEC10A, THBD, TBC1D2, SLC31A2, PLBD1, KLF4, TNFRSF1A, P2RY2, VSIR, DYSF, SIRPA,
TLR2, SIGLEC1, MS4A4A, LPCAT2, RAB32, GGTA1P, LTBR, CSF2RB, HK3, SLC22A4, MS4A6A, PTGS2, ADAMTSL4, FPR1, CSTA, ETS2, SIGLEC7, FCGRT, CD68, ANPEP, SLAMF8, MARCO, DHRS9, VWF, PLVAP,
FOSL2, TYROBP, S100A8, ITGA5, F13A1, G0S2, VSIG4, CRISPLD2, PLB1, PLAUR, TYMP, TLR4, CTSB, KCTD12, RAB31, TLR8, ACVRL1, HCAR2, DUSP1, CARD6, PDK4, C1QA, GSN, IL1RN, CXCL1,
FOLR2, IL1B, CAVIN2, IGFBP7, MAFB, CD93, MMP19, FCGR1BP, RXRA, TNFAIP2, IL1R1, CD300LF, SLC15A3, CEBPB, LMO2, STAB1, CD36, CST3, HLX, CDA, CEBPD, IRAK3, RIN2, NCF2, TGFBI,
TREM1
